Organism: Drosophila melanogaster
Source: FlyEnrichr library GO Biological Process GeneRIF
Set type: genes linked to the term through PubMed papers that mention both

Genes (14):
192347, gro, HDAC1, HDAC3, Jra, Kdm4A, Lsd-1, mnb, p53, Pi3K92E, Sin3A, Sirt1, Sirt2, ttk

Set: protein deacetylation (GO:0006476)
